PMC4336237-NIHMS637127-supplement-supp table3.xlsx-TERA Combined Exp filtered-ERG Gene ERG
Homo sapiens, Enrichr library Rummagene transcription factors

Study: PMC4336237
Set type: gene sets mined from supplementary tables of open-access papers
Resource: https://rummagene.com/

Genes (182):
ARX, ATF1, ATF2, ATF3, ATF4, ATF5, ATF6, BARHL1, BCL6, BMAL1, CDC5L, CEBPB, CEBPG, CENPB, CLOCK, CNOT3, CREB1, CREB3, CTCF, CTF1, CTNNB1, CUX1, DEAF1, DMRT3, E2F1,
E2F3, E2F4, E2F7, E4F1, EGR1, EGR2, ELF1, ELF2, ELK1, EMX2, EN1, EP300, ERF, ESRRA, ETS2, ETV1, FOSL1, FOXB1, FOXG1, FOXJ1, FOXJ2, FOXJ3, FOXO4, FOXP1, GABPB1,
GLI2, GLI3, GLIS3, GMEB2, GTF2IRD1, GZF1, HES1, HES5, HEY1, HIF1A, HINFP, HMGA2, HOMEZ, HSF1, HSF2, IKZF2, IRF3, IRF7, IRF9, JDP2, JUN, KLF13, KLF15, KLF3, LEF1,
LHX2, MAF, MAFF, MAFK, MAX, MAZ, MECOM, MECP2, MEF2A, MEIS1, MEIS3, MEIS3P1, MEIS3P2, MGA, MNT, MSX1, MYBL2, MZF1, NFATC1, NFE2L1, NFKB1, NFKB2, NFYA, NFYC, NR1H2,
NR1H3, NR2C2, NR2E1, NR2F1, NR2F6, NR4A1, NR6A1, NRF1, OTX2, PATZ1, PAX3, PAX6, PBX1, PEBP1, PLAG1, POLR3A, POU3F1, POU3F2, PRDM4, RARA, RBPJ, RELA, REST, RFX1, RFX2,
RFX5, RXRA, SATB1, SF1, SIX3, SMAD3, SMAD4, SOX15, SOX2, SOX21, SOX4, SOX5, SOX8, SOX9, SP1, SP4, SREBF1, SREBF2, SRF, STAT1, STAT3, STAT5B, TCF12, TCF3, TCF4,
TCF7L1, TEAD2, TEAD3, TEF, TERF1, TFAP4, TFCP2, TGIF1, THRA, TP53, TRIM26, USF1, VBP1, XBP1, YY1, ZBTB16, ZBTB33, ZBTB7A, ZEB1, ZIC1, ZNF143, ZNF148, ZNF219, ZNF23, ZNF263,
ZNF282, ZNF410, ZNF423, ZNF628, ZNF652, ZNF740, ZNF784
